Regulatory T(Treg) cell, Dorsal skin
Mus musculus, CellMarker 2.0

Cell Ontology: CL:0000670
Papers: A Subset of TREM2 + Dermal Macrophages Secretes Oncostatin M to Maintain Hair Follicle Stem Cell Quiescence and Inhibit Hair Growth. Cell stem cell 2019 (PMID 30930146)
Tissue: Dorsal skin
Condition: normal

Marker genes (1):
- PC61: experiment (PMID 30930146)
